Organism: Drosophila melanogaster
Source: Gene Ontology annotations
Aspect: biological process
Evidence codes: IMP mutant phenotype

Genes annotated directly (1):
- Cyp18a1 (Cytochrome P450 18a1): involved in, IMP PMID:20932968

GO term: ecdysteroid catabolic process
The chemical reactions and pathways resulting in the breakdown of ecdysteroids, a group of polyhydroxylated ketosteroids which initiate post-embryonic development.
Identifier: GO:0046344
Synonyms: ecdysteroid breakdown; ecdysteroid catabolism; ecdysteroid degradation
Parent terms: is a steroid catabolic process; is a ketone catabolic process; is a hormone catabolic process; is a ecdysteroid metabolic process
